Gene set: il15
Species: Homo sapiens
Database: Harmonizome dataset GeneRIF Biological Term Annotations
Description: Interacting selectively and non-covalently with the interleukin-15 receptor. (Gene Ontology, GO_0016170)
Set type: biological term
Association: gene-biological term associations from literature-supported statements describing functions of genes
Measurement: association by literature curation

Genes (89):
IFNG, CD160, MCL1, MAPK1, IL6, FLT3LG, STAT1, IL17RA, TGFB1, NFKB1, KLRC4, TCF12, TIMP1, BCL2, CD40LG, IL18, TGFA, TLR2, IL7R, IL4, STAT5A, NCR3, CCL20, MAPK3, XPO1,
KLRK1, IL10, TNFSF12, NCR1, VEGFA, CX3CL1, STAT3, IL15, IL5, CCL2, ZBTB16, MMP2, CXCL8, GNE, MMP3, CCL3, IKBKE, JAK3, SHC1, SP1, CX3CR1, NOS2, IL7, TNFRSF8, NFKB2,
KITLG, IL2RG, TNFSF9, IL21, CSF2, IL23A, MAPK8, NFATC1, AKT1, TRA, TXN, ID2, TNFSF13B, TNFRSF1A, IL12A, KIR3DL1, ARF6, IL17A, IL15RA, CCL5, CASP8, PIK3CA, NFATC2, TNF, CCL4,
STAT5B, CCR5, IL2RB, BANK1, CASP3, FOXP3, LIF, IL13, IL1R1, IL6R, IL2RA, ICAM1, IL2, NEWENTRY
